GO term: interferon receptor activity
Species: Rattus norvegicus
Database: Gene Ontology annotations
Description: Combining with an interferon and transmitting the signal from one side of the membrane to the other to initiate a change in cell activity.
Identifier: GO:0004904
Synonyms: IFN receptor activity
Parent terms: is a cytokine receptor activity
Child terms with annotated genes: type I interferon receptor activity (2); type II interferon receptor activity (2)
Aspect: molecular function
Evidence codes: ISO sequence orthology

Genes annotated directly (1):
- Ifnar1 (interferon alpha and beta receptor subunit 1): enables, ISO

Further genes annotated to more specific terms (3):
Ifngr1, Ifnar2, Ifngr2
